Organism: Homo sapiens
Source: Harmonizome dataset Pathway Commons Protein-Protein Interactions
Set type: interacting protein
Association: protein-protein associations from low-throughput or high-throughput protein-protein interaction data
Measurement: association by data aggregation

Genes (5):
CASP1, PPHLN1, PYCARD, MAX, NLRP1

Gene list: CASP5
caspase 5, apoptosis-related cysteine peptidase. This gene encodes a member of the cysteine-aspartic acid protease (caspase) family. Sequential activation of caspases plays a central role in the execution-phase of cell apoptosis. Caspases exist as inactive proenzymes which undergo proteolytic processing at conserved aspartic residues to produce two subunits, large and small, that dimerize to form the active enzyme. Overexpression of the active form of this enzyme induces apoptosis in fibroblasts. Max, a central component of the Myc/Max/Mad transcription regulation network important for cell growth, differentiation, and apoptosis, is cleaved by this protein; this process requires Fas-mediated dephosphorylation of Max. The expression of this gene is regulated by interferon-gamma and lipopolysaccharide. Alternatively spliced transcript variants have been identified for this gene. [provided by RefSeq, Aug 2010] (NCBI Entrez Gene Database, 838)
Link: http://www.ncbi.nlm.nih.gov/gene/838
